Organism: Homo sapiens
Source: Harmonizome dataset CTD Gene-Chemical Interactions
Set type: chemical
Association: gene-chemical associations by manual literature curation
Measurement: association by literature curation

Genes (10):
CASP3, CDT1, CTNNB1, CUL1, JUN, NFKBIA, PARP1, PMAIP1, UBA3, WEE1

Gene list: ((1S,2S,4R)-4-(4-((1S)-2,3-dihydro-1H-inden-1-ylamino)-7H-pyrrolo(2,3-d)pyrimidin-7-yl)-2-hydroxycyclopentyl)methyl sulphamate
Link: http://ctdbase.org/detail.go?type=chem&acc=C539933
